# ZNF430 (zinc finger protein 430)

Organism: Homo sapiens
Source: ChEA3 tissue library, urinary
Content: genes co-expressed with the factor in samples of this tissue

Co-expressed genes (300):
ZNF506, MLANA, ZNF429, ZNF774, USP8, XPNPEP3, GK5, ZNF264, LRCH3, ZNF431, HINFP, AP4S1, LYRM7, HNRNPA1P54, ZNF26, ELMOD3, ZNF562, ZNF549, MTO1, ZNF568, ZNF726, ZNF470, TOR1AIP2, CEP43, TMEM236,
CTCFL, TCEANC2, GPR82, KCNA7, ZNF675, CATSPER2, ZC3H12D, HELB, SFT2D2, GFOD2, ZNF674, SCAI, HOOK3, C2orf81, PDE12, KCNB1, CFAP107, TAF8, ZBTB8B, MPV17L, VPS53, OR7D2, PAAF1, OPRD1, ZNF814,
ADGRD2, CLN5, ORC4, CFLAR, ZNF273, RPS6KA5, BCAS4, MAPKAPK5, ZNF347, RP11-386I23.1, ZNF557, FAM221A, SNX29P2, FAM227A, HERC4, ZNF37BP, ZNF426, ZNF490, GOSR1, ZNF8, CRLF3, RP11-226E21.4, EFCAB5, CYP1A2, C3orf62,
SLC35A3, KIAA1328, KIR3DX1, SLC27A5, MRNIP, OLA1P3, ZNF765, RP11-551L14.4, ZNF483, AGO3, RAD51D, C5AR2, ARL17B, SAR1B, CSF2RA, C12orf76, ZNF587, NOPCHAP1, DNAJC24, ZNF70, ETF1P2, RP11-169L17.3, N4BP2L2, PXMP4, PCDHGA8,
ZNF829, ECT2L, KIF6, ZFP14, ZNF100, ZNF793, A1BG, ZNF891, IL12RB1, RBM28, RP11-111M22.2, ZNF397, POU5F2, CCDC125, DLEU1, METTL8, THAP6, MED17, MOGAT3, NLRP12, SAG, MTRF1, GALR1, SLC24A4, GPALPP1,
ZNF268, CATSPERB, CTD-2206N4.4, CA5B, ZNF85, TCEANC, ATP6V0A2, LY9, WTIP, PSMG4, SLC26A8, MYCBPAP, TAS2R4, SLC25A16, MTPAP, RILPL2, ZNF548, ZNF714, SANBR, PCSK7, PEAK1, RP11-286N22.8, TRAPPC2, MYH7B, LINS1,
GTF2IP7, WHAMM, POC1B, C20orf144, CSPG4P12, ODCP, DELEC1, RDH13, GPR157, RP11-307A17.2, ZNF570, ZBTB25, ARL11, P2RX5-TAX1BP3, BCL2L14, LINC02210, CYB5R5, PTGES3L, KIN, ZNF788P, MYLK3, SH2D3A, NPFFR1, ZNF200, DNAJB7,
SLC60A2, ZNF546, WDR31, UEVLD, TMEM182, FBXO48, CRYBB2P1, TCF23, TLCD2, RP11-58E21.1, CASP16P, KCTD19, RILPL1, NEDD4, ZNF708, MPLKIP, SLC25A45, SOD2, DRAXIN, ALG11, PCDHA9, POLR2J3, SSTR2, TMEM67, RPAP2,
AL049794.1, ZNF383, SERPINA10, CIMIP5, AVL9, EP400P1, FUT2, ZNF619, CEACAM8, PCBD2, EFCAB11, CTD-2026D20.3, FRRS1L, CCR4, CTD-3006G17.2, GIPR, PPP5D1P, FAM186A, HAMP, RP11-44F14.1, IARS2P1, GTPBP10, RP1-217P22.2, STK3, METTL21A,
ZNF225, ZNF382, DRC8, FAM9C, TVP23C, CA6, LETM2, OR51E2, DNAH2, NIBAN3, SMG1P7, NWD1, CEP126, RP11-586D19.1, PLEKHD1, PABIR3, NEK5, CTD-2245F17.3, UBXN2A, ZNF169, SPN, FAM151B, HCAR1, AACS, HYPK,
RNFT2, ASB18, CTD-2521M24.4, SPP2, ZNF345, SLC4A5, LCN15, CYP2B7P, AP5S1, BEND2, CTD-2554C21.2, MORN3, PAPOLG, KIAA2012, SLC19A4P, TMEM68, GTF2IRD2, FCAR, HEMK1, MITD1, ZBTB8A, CIROZ, NUBPL, CRX, SMYD4,
ZNF835, CNR2, TTC16, ABHD18, ZKSCAN3, ZNF621, S100PBP, ZNF556, ZNF844, MRPS17P1, DNAL1, ZNF99, ATP1A4, RP11-390M11.1, ZNF665, COX18, FBXL20, F2RL3, LRIG2, XRCC2, RNF115, PIGL, CBFA2T2, MCF2L2, ARIH1
